# cue

Organism: Homo sapiens
Source: Harmonizome dataset GeneRIF Biological Term Annotations
Set type: biological term
Association: gene-biological term associations from literature-supported statements describing functions of genes
Measurement: association by literature curation

Genes (15):
AMFR, CDH1, DRAXIN, EXOC7, FANCD2, FANCI, FOXP1, MUC2, NOTCH1, NTN1, PIP5K1C, SEMA3F, SLC6A4, UBC, VDAC1
